Gene list: smad3
Organism: Homo sapiens
Source: Harmonizome dataset GeneRIF Biological Term Annotations
Set type: biological term
Association: gene-biological term associations from literature-supported statements describing functions of genes
Measurement: association by literature curation
SMAD family member 3. The protein encoded by this gene belongs to the SMAD, a family of proteins similar to the gene products of the Drosophila gene 'mothers against decapentaplegic' (Mad) and the C. elegans gene Sma. SMAD proteins are signal transducers and transcriptional modulators that mediate multiple signaling pathways. This protein functions as a transcriptional modulator activated by transforming growth factor-beta and is thought to play a role in the regulation of carcinogenesis. [provided by RefSeq, Apr 2009] (NCBI Entrez Gene Database, 4088)

Genes (139):
STAT3, TERT, IFNG, FST, BAMBI, COL1A2, SMARCA4, CCL2, FOXM1, GATA4, CTLA4, MAD1L1, SMAD1, MIR34B, VPS39, CSF2, NFYC, SPTBN1, PPP2R1A, NR0B2, PIAS4, SKIL, TGFB1I1, WWP2, IL15,
FCGR3A, PLTP, MAP2K1, RGCC, CYP17A1, SKI, TGFB1, ARID1A, NOTCH4, CSMD1, MIR92B, CREBBP, MIR146A, MIR140, SMAD2, NOTCH1, INHBA, CCR2, MYC, NET1, TIMP3, KDM6B, RHOA, STUB1, SP1,
CCNE1, AR, ATF2, WWOX, NFATC4, IL6, CSNK1G2, TRIM63, MIR29C, MMP9, RAN, SERPINE1, CEBPA, GSK3B, LTBP1, RACK1, CTNNB1, PPP2R1B, ZFYVE16, MIR145, HAS1, CDKN1B, CDH1, SRC, PLAU,
GREM1, ZFYVE9, SMAD5, TRIM62, NCOA6, YBX1, ICOS, PPARG, BRCA1, PTTG1, OTUB1, SOX9, ACVRL1, NUP214, NR5A1, TNFRSF18, NFE2L2, MAPK14, ACVR1C, IL1B, VEGFA, ATF3, MIR489, FOXL2, FOXO3,
MAPK1, S100A4, CEBPB, FMNL2, ADAM17, SNAI1, TGFBR1, ERBIN, NEDD4L, TWIST1, PRKAR1A, TSC22D1, SMAD7, TTF1, GADD45B, PRKAB1, IL21, TXN, LEMD3, PIAS3, PPM1A, XPO4, KDM5C, EPAS1, HIF1A,
JUN, AKT1, MAPK3, PARP1, CCN2, NKX2-1, MAPK7, NODAL, SMAD4, SFTPB, MIR193B, ACHE, BMP2, SMAD3
